Organism: Homo sapiens
Source: ChEA3 tissue library, upper GI
Content: genes co-expressed with the factor in samples of this tissue

Co-expressed genes (300):
RPS4XP9, CTD-2587H24.1, RPL12P36, SIGLECL1, ATP5PBP1, RPL22P19, ATP6V0E1P1, RPL7P36, A1CF, CNTNAP5, NUP210L, SLC47A1, SIX2, RPL36AP33, UBE2V1P2, COL6A4P2, NBPF17P, EYA4, SCAND3P1, FRG1BP, CDC7, KCNK17, ART5, DYRK1B, ACKR1,
RPL15P18, ZFP37, NBEAP1, LGALS14, ZNF181, SSC5D, ZNF407, FAM180A, C10orf88, AL590762.6, IFT70B, LMO2, SIX4, AC069542.1, AC006026.1, RPL12P33, PRKCA, RP11-963H4.2, USP27X, CTH, ZFP69, TREH, RPL21P116, COASY, GCNT7,
RPS3AP44, LEP, NSUN7, TMEM183A, OSGEP, CACNB1, RPL23AP37, SPMIP11, TTC3P1, COX19, AL360294.1, SHOC1, AL353898.1, PHTF1, NDUFA9, RP11-526D8.11, SLC31A2, MUSTN1, AC108925.1, CTD-2545M3.6, PTCHD1, ANKHD1, TMED7-TICAM2, ARMCX6, BX004987.1,
ZNRD2, ZNF732, HEMK2, PINX1, SNX18, SEMA4C, COL23A1, PABPC4L, RPL5P24, SLC35A4, RP11-460N11.2, CTRC, RPL7P6, NUDT19, RP11-310N16.1, EPHA3, FAM204A, MTCO3P21, FBXO4, GABRA3, TUBB4A, RP11-48B14.1, SYT15, ARL15, PPP1R7,
AC013429.5, RP11-179H18.5, SLAIN2, RP11-23E10.4, POP4, AC009302.2, UTP11, EPG5, FAM169BP, C3orf18, CTD-3092A11.1, SUCO, FAM47E-STBD1, CASP9, SUSD1, YY2, SLC37A2, SLC12A6, IGSF6, COX15, LNP1, GNPDA1, RAB7B, SLC22A25, RP1-278E11.3,
RP11-340I6.4, PIGK, ZFP62, MOB2, HS1BP3, FAHD2A, PPP1R11, RPL23AP3, MRPS30, PBOV1, CTB-102L5.4, VPS26A, FOLH1, CUL4B, NANOS1, RP11-313P13.4, ZNF236, XAGE5, DICER1, RP1-190J20.2, HIVEP3, FOXJ3, UBAP1, TAF10, MIGA1,
CCDC178, OSBPL5, RPL9P32, FIGNL1, MAP7D3, POLR2B, ZNF208, CLPX, FANCE, RPL13AP20, BRAFP1, RFX5, TMEM140, HNRNPA1P3, WDR12, PCDH7, ACO2, RSPRY1, BUD13, LRRC74BNL, HOXA6, NKAPL, IQCN, CCNJ, MRPL45,
IFRD1, OBSL1, SAYSD1, PMS2P7, ALDH1L2, RD3, ST6GALNAC3, RP11-1021N1.1, RPL12P12, BHMT, NEU1, NOTCH2NLA, RPL7P23, GPR4, LHFPL5, UROD, JMJD4, ZNF227, PTDSS2, RP11-193E15.4, AC010468.1, TEDC1, PDE8B, SMIM10L2A, AVPR1A,
EXOSC3, FAM221B, GALNT17, TWSG1, SEPHS1, R3HCC1L, ZNF768, SVBP, SLC35B1, BMPR2, MROH6, SLC29A3, RPL21P111, CTCF, LNX1, TMEM150C, XRN2, NOXRED1, SEC23A, PPM1M, C14orf39, RP11-12M9.3, RCN1, SYDE2, MYSM1,
RP11-1070B7.1, PDLIM7, APOC1P1, GET3, ZNF254, VANGL2, LANCL2, NUDT18, ACOX2, TRAPPC13, TICAM2, TMEM127, FSTL4, GCDH, RP5-966M1.6, GOLGA4, FNBP4, SHCBP1, MAN2B2, ST3GAL3, STK33, PBXIP1, PYCR3, PGM2, CHIC1,
C11orf96, VPS37D, ARMC6, IL23R, ZCCHC24, STRADA, WNT10A, GAS2, ABAT, TUSC1, RP11-467L13.5, AC009022.1, PFN1P2, MRPL21, ZNF134, DCAF13, VPS26C, GBP1, NPAP1, FGF7, MADD, PHF3, CTD-2369P2.12, ZIK1, IPCEF1,
TNFRSF10B, ZNF695, RHOBTB3, RAP1GAP2, RPL34P31, TAF9, ZIM3, DMGDH, AL023806.1, RP11-756A22.7, RP11-206L10.8, PDCD6IP, MPZL1, TEX261, PLK5, LPAR1, TEAD2, NMT1, ZNF707, ZNF22, MED8, UBE4A, OPA1, ALKBH5, VKORC1L1

Transcription factor: ZXDB (zinc finger X-linked duplicated B)
